Organism: Gallus gallus
Source: Gene Ontology annotations
Aspect: molecular function
Evidence codes: IEA electronic annotation

Genes annotated directly (1):
- ACMSD: enables, IEA

GO term: aminocarboxymuconate-semialdehyde decarboxylase activity
Catalysis of the reaction: 2-amino-3-carboxymuconate 6-semialdehyde + H+ = 2-aminomuconate 6-semialdehyde + CO2.
Identifier: GO:0001760
Synonyms: ACMSD activity
Parent terms: is a carboxy-lyase activity
